autosomal dominant intellectual developmental disorder 41
Rattus norvegicus, Rat Genome Database disease ontology annotations

An autosomal dominant intellectual developmental disorder that has material basis in an autosomal dominant mutation of the TBL1XR1 gene on chromosome 3q26.32.

Identifier: DOID:0070071
Synonyms: autosomal dominant mental retardation 41; autosomal dominant non-syndromic intellectual disability 41; INTELLECTUAL DISABILITY, AUTOSOMAL DOMINANT 41; MRD41
Parent terms: is a autosomal dominant intellectual developmental disorder
Evidence codes: ISO sequence orthology

Genes annotated directly (1):
- Tbl1xr1 (TBL1X/Y related 1): ISO from OMIM; ISO from ClinVar PMID:16492805
